Gene set: 17429429-Table4
Species: Homo sapiens
Database: Harmonizome dataset GeneSigDB Published Gene Signatures
Study: PMID:17429429
Link: http://genesigdb.org/genesigdb/signaturedetail.jsp?signatureId=17429429-Table4
Set type: PubMedID
Association: gene-PubMedID associations by PubMedID of publication reporting gene signature
Measurement: association by data aggregation

Genes (28):
ARPP21 CCL25 CCL8 CCNI CD74 CD83 CD8A CFD COX6A2 CRIP3 CTSE DIRAS2 DNTT DYNLT5 EEF2 FABP4 FABP9 GAPDH GTF2H4 HLA-DRB5 MPO MRPL38 PBX3 PRSS16 SPO11
TFRC UBD VAMP1
